microRNA set: cell-cell signaling (GO:0007267)
Species: Homo sapiens
Database: miEAA, GO Annotations indirect mature

microRNAs (1430):
hsa-miR-5089-5p, hsa-miR-5194, hsa-miR-6499-3p, hsa-miR-449c-5p, hsa-miR-4283, hsa-miR-3689d, hsa-miR-449b-5p, hsa-miR-5691, hsa-let-7f-1-3p, hsa-miR-4308, hsa-miR-1265, hsa-miR-6796-5p, hsa-miR-3910, hsa-miR-5000-3p, hsa-miR-5590-3p, hsa-miR-4804-3p, hsa-miR-372-3p, hsa-miR-6738-5p, hsa-miR-6802-5p, hsa-miR-6124, hsa-miR-636, hsa-miR-365b-5p, hsa-miR-6735-5p, hsa-miR-651-5p, hsa-miR-4742-5p,
hsa-miR-197-3p, hsa-miR-20a-5p, hsa-miR-142-5p, hsa-miR-3652, hsa-miR-3142, hsa-miR-519c-3p, hsa-miR-526b-5p, hsa-miR-3151-5p, hsa-miR-6810-3p, hsa-miR-2277-3p, hsa-miR-4655-3p, hsa-miR-550b-2-5p, hsa-miR-6893-5p, hsa-miR-186-5p, hsa-miR-6504-3p, hsa-miR-4796-3p, hsa-miR-6871-5p, hsa-miR-3191-5p, hsa-miR-296-3p, hsa-miR-4690-5p, hsa-miR-297, hsa-miR-3671, hsa-miR-6778-5p, hsa-miR-5699-5p, hsa-miR-3135b,
hsa-miR-194-3p, hsa-miR-5698, hsa-miR-451a, hsa-miR-548ak, hsa-miR-4707-5p, hsa-miR-552-5p, hsa-miR-6083, hsa-miR-4528, hsa-miR-5007-3p, hsa-miR-612, hsa-miR-3681-5p, hsa-miR-5692b, hsa-miR-3689b-5p, hsa-miR-6829-3p, hsa-miR-3667-5p, hsa-miR-4452, hsa-miR-1277-5p, hsa-miR-24-1-5p, hsa-miR-7152-3p, hsa-miR-200a-5p, hsa-miR-8082, hsa-miR-522-5p, hsa-miR-889-5p, hsa-miR-2115-5p, hsa-miR-302a-5p,
hsa-miR-646, hsa-miR-548as-3p, hsa-miR-6513-5p, hsa-miR-4653-5p, hsa-miR-548at-3p, hsa-miR-574-5p, hsa-miR-192-5p, hsa-miR-2113, hsa-miR-3180, hsa-miR-193b-3p, hsa-miR-6769a-3p, hsa-miR-6737-3p, hsa-miR-16-5p, hsa-miR-4288, hsa-miR-345-3p, hsa-miR-383-5p, hsa-miR-5010-5p, hsa-miR-34c-5p, hsa-miR-4326, hsa-miR-4762-5p, hsa-miR-6728-3p, hsa-miR-7978, hsa-miR-4458, hsa-miR-6747-3p, hsa-miR-4443,
hsa-miR-6731-5p, hsa-miR-1185-2-3p, hsa-miR-6860, hsa-miR-1252-3p, hsa-miR-6878-3p, hsa-miR-4524b-3p, hsa-miR-5695, hsa-miR-6887-3p, hsa-miR-29c-3p, hsa-miR-524-5p, hsa-miR-6768-5p, hsa-miR-5589-5p, hsa-miR-19b-1-5p, hsa-miR-7855-5p, hsa-miR-6835-3p, hsa-miR-3689f, hsa-miR-7-1-3p, hsa-miR-6762-5p, hsa-miR-223-5p, hsa-miR-500b-3p, hsa-miR-4797-3p, hsa-miR-485-3p, hsa-miR-937-5p, hsa-miR-1910-3p, hsa-miR-149-5p,
hsa-miR-767-5p, hsa-miR-6752-5p, hsa-miR-7151-3p, hsa-miR-3691-5p, hsa-miR-548t-3p, hsa-miR-361-5p, hsa-miR-4713-5p, hsa-miR-6843-3p, hsa-miR-3184-3p, hsa-miR-8080, hsa-miR-3065-5p, hsa-miR-4535, hsa-miR-4779, hsa-miR-4263, hsa-miR-4711-3p, hsa-miR-3184-5p, hsa-miR-125a-5p, hsa-miR-520g-3p, hsa-miR-6768-3p, hsa-miR-4768-5p, hsa-miR-1253, hsa-miR-6513-3p, hsa-miR-3200-5p, hsa-miR-552-3p, hsa-miR-17-5p,
hsa-miR-4793-3p, hsa-miR-513c-3p, hsa-miR-8052, hsa-miR-374a-5p, hsa-miR-1247-5p, hsa-miR-4643, hsa-miR-26b-3p, hsa-miR-877-5p, hsa-miR-206, hsa-miR-5090, hsa-miR-4765, hsa-miR-3618, hsa-miR-6780a-5p, hsa-miR-4325, hsa-miR-4437, hsa-miR-6779-5p, hsa-miR-4764-5p, hsa-miR-200c-3p, hsa-miR-6823-5p, hsa-miR-4282, hsa-miR-3145-5p, hsa-miR-6868-3p, hsa-miR-4727-5p, hsa-miR-1321, hsa-miR-3150b-3p,
hsa-miR-378a-5p, hsa-miR-4715-5p, hsa-miR-6885-5p, hsa-miR-8059, hsa-miR-616-5p, hsa-miR-671-3p, hsa-miR-6781-5p, hsa-miR-548o-5p, hsa-miR-338-5p, hsa-miR-548ap-5p, hsa-miR-514a-3p, hsa-miR-144-3p, hsa-miR-6129, hsa-miR-766-3p, hsa-miR-3622a-3p, hsa-miR-4514, hsa-miR-4691-3p, hsa-miR-4252, hsa-miR-541-3p, hsa-miR-4524b-5p, hsa-miR-4714-3p, hsa-miR-1185-1-3p, hsa-miR-548ar-3p, hsa-miR-6877-3p, hsa-miR-203b-3p,
hsa-miR-6756-3p, hsa-miR-3914, hsa-miR-6512-3p, hsa-miR-548ah-5p, hsa-miR-3714, hsa-miR-6870-5p, hsa-miR-4728-5p, hsa-miR-4696, hsa-miR-3680-3p, hsa-miR-6795-3p, hsa-miR-320d, hsa-miR-4294, hsa-miR-1909-3p, hsa-miR-590-5p, hsa-miR-4646-5p, hsa-miR-298, hsa-miR-3123, hsa-miR-376b-3p, hsa-miR-922, hsa-miR-2276-5p, hsa-miR-4522, hsa-miR-4525, hsa-miR-5190, hsa-miR-622, hsa-miR-561-3p,
hsa-miR-5187-3p, hsa-miR-4433b-3p, hsa-miR-4801, hsa-miR-4691-5p, hsa-miR-6722-3p, hsa-miR-5694, hsa-miR-548a-5p, hsa-miR-5685, hsa-miR-1266-3p, hsa-miR-3134, hsa-miR-4720-3p, hsa-miR-4649-5p, hsa-miR-301b-5p, hsa-miR-6791-3p, hsa-miR-6131, hsa-miR-4760-5p, hsa-miR-548j-5p, hsa-miR-488-5p, hsa-miR-6077, hsa-miR-1471, hsa-miR-548e-3p, hsa-miR-4798-3p, hsa-miR-3161, hsa-miR-6758-5p, hsa-miR-4738-3p,
hsa-miR-548aa, hsa-miR-1468-3p, hsa-miR-548ab, hsa-miR-6807-5p, hsa-miR-1287-5p, hsa-miR-4534, hsa-miR-4758-3p, hsa-miR-6885-3p, hsa-miR-488-3p, hsa-miR-4659b-3p, hsa-miR-33b-5p, hsa-miR-498-5p, hsa-miR-146a-3p, hsa-let-7f-5p, hsa-miR-6742-5p, hsa-miR-4488, hsa-miR-101-5p, hsa-miR-633, hsa-miR-338-3p, hsa-miR-4302, hsa-miR-6085, hsa-miR-548g-5p, hsa-miR-7114-3p, hsa-miR-5006-3p, hsa-miR-106a-5p,
hsa-miR-6776-5p, hsa-miR-4642, hsa-miR-549a-3p, hsa-miR-4700-5p, hsa-miR-5584-5p, hsa-miR-8057, hsa-miR-590-3p, hsa-miR-623, hsa-miR-6754-5p, hsa-miR-1262, hsa-miR-5100, hsa-miR-630, hsa-miR-4663, hsa-miR-6818-5p, hsa-miR-5011-5p, hsa-miR-513a-3p, hsa-miR-8079, hsa-miR-6511a-5p, hsa-miR-3122, hsa-miR-6792-3p, hsa-miR-632, hsa-miR-432-5p, hsa-miR-132-3p, hsa-miR-6842-3p, hsa-miR-1207-5p,
hsa-miR-4673, hsa-miR-3911, hsa-miR-6510-5p, hsa-miR-4769-3p, hsa-miR-576-3p, hsa-miR-5697, hsa-let-7i-5p, hsa-miR-658, hsa-miR-139-3p, hsa-miR-7111-3p, hsa-miR-1197, hsa-miR-6867-3p, hsa-miR-92b-3p, hsa-miR-4292, hsa-miR-4275, hsa-miR-6726-5p, hsa-miR-1295b-5p, hsa-miR-544a, hsa-miR-6758-3p, hsa-miR-6875-3p, hsa-miR-4271, hsa-miR-548ah-3p, hsa-miR-3155a, hsa-miR-103a-2-5p, hsa-miR-6734-3p,
hsa-miR-6733-5p, hsa-miR-6508-3p, hsa-miR-6842-5p, hsa-miR-4455, hsa-miR-1233-5p, hsa-miR-3148, hsa-miR-495-3p, hsa-miR-4500, hsa-miR-6165, hsa-miR-6770-5p, hsa-miR-6799-5p, hsa-miR-3942-3p, hsa-miR-3175, hsa-miR-548bb-3p, hsa-miR-3923, hsa-miR-196a-5p, hsa-miR-3681-3p, hsa-miR-5680, hsa-miR-708-5p, hsa-miR-3133, hsa-miR-4693-3p, hsa-miR-367-5p, hsa-miR-4763-5p, hsa-miR-4441, hsa-miR-3943,
hsa-miR-219a-1-3p, hsa-miR-4798-5p, hsa-miR-3622b-5p, hsa-miR-28-5p, hsa-miR-4735-3p, hsa-miR-5196-5p, hsa-miR-548ay-3p, hsa-miR-7849-3p, hsa-miR-212-5p, hsa-miR-7853-5p, hsa-miR-7973, hsa-miR-4790-3p, hsa-miR-4697-5p, hsa-miR-371b-5p, hsa-miR-548m, hsa-miR-4745-5p, hsa-miR-637, hsa-miR-4714-5p, hsa-miR-2467-3p, hsa-miR-548ar-5p, hsa-miR-8068, hsa-miR-501-5p, hsa-miR-4633-5p, hsa-miR-497-3p, hsa-miR-329-3p,
hsa-miR-6813-5p, hsa-miR-4797-5p, hsa-miR-6892-3p, hsa-miR-6740-3p, hsa-miR-520h, hsa-miR-6130, hsa-miR-518d-5p, hsa-miR-519a-5p, hsa-miR-6795-5p, hsa-miR-5702, hsa-miR-548a-3p, hsa-miR-642a-5p, hsa-miR-4463, hsa-miR-3666, hsa-miR-548i, hsa-miR-1292-3p, hsa-miR-7155-5p, hsa-miR-3190-5p, hsa-miR-106a-3p, hsa-miR-4756-3p, hsa-miR-4780, hsa-miR-1306-5p, hsa-miR-648, hsa-miR-3619-5p, hsa-miR-6760-5p,
hsa-miR-4736, hsa-miR-3935, hsa-miR-16-2-3p, hsa-miR-506-5p, hsa-miR-1236-5p, hsa-miR-10b-3p, hsa-miR-6756-5p, hsa-miR-1914-3p, hsa-miR-4794, hsa-miR-141-3p, hsa-miR-8065, hsa-miR-6888-5p, hsa-miR-661, hsa-miR-1225-3p, hsa-miR-4719, hsa-miR-5692a, hsa-miR-583, hsa-miR-4731-3p, hsa-miR-6721-5p, hsa-miR-4747-5p, hsa-miR-7703, hsa-miR-3941, hsa-miR-376a-3p, hsa-miR-507, hsa-miR-4471,
hsa-miR-19b-2-5p, hsa-miR-4680-3p, hsa-miR-6501-5p, hsa-miR-937-3p, hsa-miR-6873-5p, hsa-miR-3180-5p, hsa-miR-9-3p, hsa-miR-506-3p, hsa-miR-140-5p, hsa-miR-4319, hsa-miR-1183, hsa-miR-2392, hsa-miR-103a-3p, hsa-miR-5690, hsa-miR-519b-5p, hsa-miR-6765-3p, hsa-miR-200b-3p, hsa-miR-1231, hsa-miR-6801-3p, hsa-miR-526b-3p, hsa-miR-939-3p, hsa-miR-100-3p, hsa-miR-302a-3p, hsa-miR-6797-5p, hsa-miR-513c-5p,
hsa-miR-6764-5p, hsa-miR-4668-5p, hsa-miR-21-3p, hsa-miR-644a, hsa-miR-4309, hsa-miR-4692, hsa-miR-493-5p, hsa-miR-6865-5p, hsa-miR-8089, hsa-miR-599, hsa-miR-4266, hsa-miR-744-3p, hsa-miR-4316, hsa-miR-124-3p, hsa-miR-1304-3p, hsa-miR-548j-3p, hsa-miR-671-5p, hsa-miR-6715b-3p, hsa-miR-7-2-3p, hsa-miR-5591-5p, hsa-miR-892c-5p, hsa-miR-8063, hsa-miR-6783-3p, hsa-miR-485-5p, hsa-miR-3137,
hsa-miR-6769b-5p, hsa-miR-374b-5p, hsa-miR-331-3p, hsa-miR-371a-5p, hsa-miR-548ao-3p, hsa-miR-548f-5p, hsa-miR-6088, hsa-miR-3662, hsa-miR-6777-5p, hsa-miR-4667-5p, hsa-miR-6801-5p, hsa-miR-6821-3p, hsa-miR-548ad-5p, hsa-miR-6780b-3p, hsa-miR-8077, hsa-miR-520b-3p, hsa-miR-7154-3p, hsa-miR-548n, hsa-miR-1228-3p, hsa-miR-2116-3p, hsa-miR-1276, hsa-miR-31-3p, hsa-miR-20b-5p, hsa-let-7d-5p, hsa-miR-4722-3p,
hsa-miR-877-3p, hsa-miR-548h-5p, hsa-miR-6785-5p, hsa-miR-6727-5p, hsa-miR-511-3p, hsa-miR-1915-3p, hsa-miR-4706, hsa-miR-570-3p, hsa-miR-6780a-3p, hsa-miR-6780b-5p, hsa-miR-6516-5p, hsa-miR-548d-3p, hsa-miR-511-5p, hsa-miR-1204, hsa-miR-5196-3p, hsa-miR-346, hsa-miR-155-3p, hsa-miR-181d-3p, hsa-miR-6511b-5p, hsa-miR-5195-5p, hsa-miR-106b-5p, hsa-miR-559, hsa-miR-512-3p, hsa-miR-4311, hsa-miR-6741-3p,
hsa-miR-4533, hsa-miR-4430, hsa-miR-4781-3p, hsa-miR-4537, hsa-miR-139-5p, hsa-miR-2278, hsa-miR-101-3p, hsa-miR-4735-5p, hsa-miR-30e-3p, hsa-miR-1913, hsa-miR-4781-5p, hsa-miR-605-5p, hsa-miR-98-5p, hsa-miR-4748, hsa-miR-6864-3p, hsa-miR-6832-5p, hsa-miR-4477b, hsa-miR-3183, hsa-miR-1273c, hsa-miR-6880-5p, hsa-miR-1185-5p, hsa-miR-532-5p, hsa-miR-129-5p, hsa-miR-576-5p, hsa-miR-3165,
hsa-miR-3976, hsa-miR-627-5p, hsa-miR-130a-5p, hsa-miR-7515, hsa-miR-548o-3p, hsa-miR-210-3p, hsa-miR-548d-5p, hsa-miR-3160-5p, hsa-miR-520a-3p, hsa-miR-4789-3p, hsa-miR-7-5p, hsa-miR-19b-3p, hsa-miR-6506-5p, hsa-miR-924, hsa-miR-548aq-3p, hsa-miR-4442, hsa-miR-522-3p, hsa-miR-6074, hsa-miR-6763-3p, hsa-miR-26b-5p, hsa-miR-574-3p, hsa-miR-16-1-3p, hsa-miR-548ae-5p, hsa-miR-181a-2-3p, hsa-miR-4644,
hsa-miR-8075, hsa-miR-6775-5p, hsa-miR-502-5p, hsa-miR-4480, hsa-miR-1237-3p, hsa-miR-3620-3p, hsa-miR-6840-3p, hsa-miR-18b-5p, hsa-miR-93-3p, hsa-miR-2681-5p, hsa-miR-1272, hsa-miR-515-5p, hsa-miR-4635, hsa-miR-4729, hsa-miR-149-3p, hsa-miR-1245b-5p, hsa-miR-769-5p, hsa-miR-6749-3p, hsa-miR-484, hsa-miR-3180-3p, hsa-miR-6887-5p, hsa-miR-3124-3p, hsa-miR-7153-5p, hsa-miR-1283, hsa-miR-5193,
hsa-miR-888-5p, hsa-miR-193b-5p, hsa-miR-1236-3p, hsa-miR-887-5p, hsa-miR-30c-2-3p, hsa-miR-4446-5p, hsa-miR-6514-5p, hsa-miR-664a-3p, hsa-miR-452-5p, hsa-miR-6134, hsa-miR-3925-5p, hsa-miR-3919, hsa-miR-7106-3p, hsa-miR-887-3p, hsa-miR-7113-3p, hsa-miR-4632-3p, hsa-miR-526a-5p, hsa-miR-6848-5p, hsa-miR-1297, hsa-miR-548t-5p, hsa-miR-106b-3p, hsa-miR-367-3p, hsa-miR-6884-5p, hsa-miR-192-3p, hsa-miR-6836-3p,
hsa-miR-223-3p, hsa-miR-4287, hsa-miR-873-5p, hsa-miR-615-5p, hsa-miR-26a-2-3p, hsa-miR-6878-5p, hsa-miR-5189-5p, hsa-miR-4686, hsa-miR-2110, hsa-miR-5586-3p, hsa-miR-6727-3p, hsa-miR-10b-5p, hsa-miR-571, hsa-miR-491-5p, hsa-miR-4464, hsa-miR-4778-3p, hsa-miR-216a-5p, hsa-miR-23b-3p, hsa-miR-132-5p, hsa-miR-4795-5p, hsa-miR-300, hsa-miR-548az-5p, hsa-miR-6890-5p, hsa-miR-23a-3p, hsa-miR-203a-3p,
hsa-miR-6720-5p, hsa-miR-105-5p, hsa-miR-6875-5p, hsa-miR-7159-3p, hsa-miR-6805-3p, hsa-miR-3689c, hsa-miR-548s, hsa-miR-4645-3p, hsa-miR-181b-5p, hsa-miR-3692-3p, hsa-miR-33a-5p, hsa-miR-4668-3p, hsa-miR-532-3p, hsa-miR-2114-5p, hsa-miR-6845-3p, hsa-miR-3120-5p, hsa-miR-7156-3p, hsa-miR-4709-3p, hsa-miR-4722-5p, hsa-miR-519b-3p, hsa-miR-6851-5p, hsa-miR-377-3p, hsa-miR-3163, hsa-miR-1279, hsa-miR-6873-3p,
hsa-miR-6849-5p, hsa-miR-6817-3p, hsa-miR-6787-3p, hsa-miR-3924, hsa-miR-8066, hsa-miR-4724-5p, hsa-miR-4429, hsa-miR-30e-5p, hsa-miR-326, hsa-miR-377-5p, hsa-miR-873-3p, hsa-miR-520c-5p, hsa-miR-22-3p, hsa-miR-5587-5p, hsa-miR-1227-3p, hsa-miR-219b-3p, hsa-miR-6831-5p, hsa-miR-4422, hsa-miR-3157-3p, hsa-miR-490-5p, hsa-miR-365a-5p, hsa-miR-562, hsa-miR-4703-5p, hsa-miR-190a-3p, hsa-miR-3606-3p,
hsa-miR-328-3p, hsa-miR-2052, hsa-miR-664b-3p, hsa-miR-181a-5p, hsa-miR-6894-3p, hsa-miR-1914-5p, hsa-miR-494-3p, hsa-miR-6769a-5p, hsa-miR-211-3p, hsa-miR-373-3p, hsa-miR-4784, hsa-miR-214-3p, hsa-miR-4777-5p, hsa-miR-4789-5p, hsa-miR-6895-3p, hsa-miR-608, hsa-miR-3119, hsa-miR-3139, hsa-miR-4269, hsa-miR-6501-3p, hsa-miR-204-3p, hsa-miR-6856-5p, hsa-miR-379-5p, hsa-miR-3160-3p, hsa-miR-374c-5p,
hsa-miR-6864-5p, hsa-miR-4710, hsa-miR-188-5p, hsa-miR-504-3p, hsa-miR-6769b-3p, hsa-miR-1912-3p, hsa-miR-3150a-5p, hsa-miR-4438, hsa-miR-619-5p, hsa-miR-6879-5p, hsa-miR-3176, hsa-miR-4284, hsa-miR-4664-5p, hsa-miR-4721, hsa-miR-617, hsa-miR-3153, hsa-miR-548an, hsa-miR-5705, hsa-miR-4723-3p, hsa-miR-431-5p, hsa-miR-6849-3p, hsa-miR-4685-3p, hsa-miR-6895-5p, hsa-miR-335-5p, hsa-miR-3689b-3p,
hsa-miR-3612, hsa-miR-1273h-5p, hsa-miR-30c-1-3p, hsa-miR-6505-3p, hsa-miR-4640-5p, hsa-miR-4510, hsa-miR-3173-3p, hsa-miR-4701-3p, hsa-miR-4732-3p, hsa-miR-30d-5p, hsa-miR-1-3p, hsa-miR-938, hsa-miR-4726-5p, hsa-miR-4279, hsa-miR-30c-5p, hsa-miR-519d-3p, hsa-miR-8071, hsa-miR-6811-3p, hsa-miR-1305, hsa-miR-802, hsa-miR-518e-5p, hsa-miR-4520-3p, hsa-miR-6746-5p, hsa-miR-1193, hsa-miR-424-5p,
hsa-miR-520f-5p, hsa-miR-4666a-3p, hsa-miR-3679-5p, hsa-miR-4293, hsa-miR-5008-3p, hsa-miR-1911-5p, hsa-miR-4763-3p, hsa-miR-138-5p, hsa-miR-3692-5p, hsa-miR-1238-5p, hsa-miR-432-3p, hsa-miR-363-3p, hsa-miR-520a-5p, hsa-miR-34b-3p, hsa-miR-339-5p, hsa-miR-520e-3p, hsa-miR-5692c, hsa-miR-6827-5p, hsa-miR-4768-3p, hsa-miR-6891-5p, hsa-miR-135b-3p, hsa-miR-6833-3p, hsa-miR-5197-3p, hsa-miR-520d-3p, hsa-miR-7152-5p,
hsa-miR-607, hsa-miR-550b-3p, hsa-miR-27b-3p, hsa-miR-4291, hsa-miR-4786-3p, hsa-miR-4310, hsa-miR-3169, hsa-miR-1226-5p, hsa-miR-200c-5p, hsa-miR-3977, hsa-miR-34a-3p, hsa-miR-448, hsa-miR-4662a-5p, hsa-miR-3689a-5p, hsa-miR-4651, hsa-miR-6881-3p, hsa-miR-1248, hsa-miR-3150a-3p, hsa-miR-5009-3p, hsa-miR-542-5p, hsa-miR-6503-5p, hsa-miR-330-5p, hsa-miR-874-3p, hsa-miR-1827, hsa-miR-454-3p,
hsa-miR-95-5p, hsa-miR-7158-3p, hsa-miR-224-3p, hsa-miR-548au-3p, hsa-miR-548az-3p, hsa-miR-6716-5p, hsa-miR-5093, hsa-miR-1267, hsa-miR-320b, hsa-miR-3143, hsa-miR-548b-5p, hsa-miR-767-3p, hsa-miR-548aj-5p, hsa-miR-4639-3p, hsa-miR-6741-5p, hsa-miR-3126-3p, hsa-miR-595, hsa-miR-6825-5p, hsa-miR-374b-3p, hsa-miR-1245a, hsa-miR-1285-3p, hsa-miR-665, hsa-miR-491-3p, hsa-miR-508-5p, hsa-miR-4776-5p,
hsa-miR-5696, hsa-miR-548au-5p, hsa-miR-4775, hsa-miR-186-3p, hsa-let-7e-5p, hsa-miR-1255b-5p, hsa-miR-1234-3p, hsa-miR-6858-5p, hsa-miR-340-5p, hsa-miR-5587-3p, hsa-miR-3663-3p, hsa-miR-450a-1-3p, hsa-miR-4262, hsa-miR-25-5p, hsa-miR-6808-5p, hsa-miR-1180-5p, hsa-miR-455-3p, hsa-miR-3170, hsa-miR-375-3p, hsa-miR-4451, hsa-miR-4486, hsa-miR-588, hsa-miR-195-5p, hsa-miR-7110-3p, hsa-miR-759,
hsa-miR-4679, hsa-miR-4469, hsa-miR-92a-3p, hsa-miR-7850-5p, hsa-let-7g-5p, hsa-miR-324-3p, hsa-miR-4685-5p, hsa-miR-31-5p, hsa-miR-4493, hsa-miR-4645-5p, hsa-miR-664a-5p, hsa-miR-302e, hsa-miR-4306, hsa-miR-136-5p, hsa-miR-3187-3p, hsa-miR-2276-3p, hsa-miR-5001-3p, hsa-miR-143-5p, hsa-miR-92a-2-5p, hsa-miR-1294, hsa-miR-654-3p, hsa-miR-4478, hsa-miR-4725-3p, hsa-miR-6814-5p, hsa-miR-6894-5p,
hsa-miR-122-5p, hsa-miR-155-5p, hsa-miR-1343-5p, hsa-miR-6794-3p, hsa-miR-483-5p, hsa-miR-3665, hsa-miR-4695-3p, hsa-miR-181c-5p, hsa-miR-3156-5p, hsa-miR-107, hsa-miR-7109-3p, hsa-miR-4755-5p, hsa-miR-5007-5p, hsa-miR-4516, hsa-miR-515-3p, hsa-miR-885-3p, hsa-miR-6882-5p, hsa-miR-2682-5p, hsa-miR-483-3p, hsa-miR-3616-3p, hsa-miR-6736-3p, hsa-miR-523-5p, hsa-miR-3196, hsa-miR-6822-5p, hsa-miR-4487,
hsa-miR-1271-5p, hsa-miR-4300, hsa-miR-4508, hsa-miR-3199, hsa-miR-5708, hsa-miR-6715b-5p, hsa-miR-361-3p, hsa-miR-519e-5p, hsa-miR-670-5p, hsa-miR-1247-3p, hsa-miR-764, hsa-miR-6132, hsa-miR-548x-5p, hsa-miR-765, hsa-miR-6729-5p, hsa-miR-4708-5p, hsa-miR-320c, hsa-miR-4758-5p, hsa-miR-138-1-3p, hsa-miR-21-5p, hsa-miR-216a-3p, hsa-miR-4793-5p, hsa-miR-335-3p, hsa-miR-7851-3p, hsa-miR-6818-3p,
hsa-miR-302c-3p, hsa-miR-3650, hsa-miR-4757-5p, hsa-miR-4312, hsa-miR-6133, hsa-miR-133b, hsa-miR-8084, hsa-miR-4267, hsa-miR-4803, hsa-miR-619-3p, hsa-miR-6816-5p, hsa-miR-6784-3p, hsa-miR-3198, hsa-miR-5582-3p, hsa-miR-579-3p, hsa-miR-660-3p, hsa-miR-3202, hsa-miR-6751-3p, hsa-miR-204-5p, hsa-miR-34a-5p, hsa-miR-4690-3p, hsa-miR-4667-3p, hsa-miR-5787, hsa-miR-342-5p, hsa-miR-187-5p,
hsa-miR-1206, hsa-miR-548ae-3p, hsa-miR-8073, hsa-miR-7107-5p, hsa-miR-4655-5p, hsa-miR-1915-5p, hsa-miR-23b-5p, hsa-miR-150-5p, hsa-miR-6815-5p, hsa-miR-4286, hsa-miR-5010-3p, hsa-miR-181d-5p, hsa-miR-200b-5p, hsa-miR-542-3p, hsa-miR-539-5p, hsa-miR-301a-3p, hsa-miR-323a-5p, hsa-miR-382-3p, hsa-miR-328-5p, hsa-miR-5087, hsa-miR-3126-5p, hsa-miR-3622b-3p, hsa-miR-183-3p, hsa-miR-196a-3p, hsa-miR-410-3p,
hsa-let-7b-3p, hsa-miR-1224-3p, hsa-miR-1275, hsa-miR-514a-5p, hsa-miR-711, hsa-miR-4739, hsa-miR-525-5p, hsa-miR-593-3p, hsa-miR-3179, hsa-miR-133a-5p, hsa-miR-221-5p, hsa-miR-514b-5p, hsa-miR-548y, hsa-miR-33b-3p, hsa-miR-567, hsa-miR-3190-3p, hsa-miR-629-3p, hsa-miR-3685, hsa-miR-6811-5p, hsa-miR-3667-3p, hsa-miR-6877-5p, hsa-miR-3182, hsa-miR-514b-3p, hsa-miR-6509-3p, hsa-miR-6798-5p,
hsa-miR-302d-3p, hsa-let-7a-3p, hsa-miR-625-5p, hsa-miR-4447, hsa-miR-4753-3p, hsa-miR-3192-5p, hsa-miR-8085, hsa-miR-1250-3p, hsa-miR-548ap-3p, hsa-miR-548bb-5p, hsa-miR-320a-3p, hsa-miR-218-5p, hsa-miR-1257, hsa-miR-18a-5p, hsa-miR-6809-5p, hsa-miR-587, hsa-miR-6763-5p, hsa-miR-29a-5p, hsa-miR-503-5p, hsa-miR-518a-5p, hsa-miR-6089, hsa-miR-3529-5p, hsa-miR-1249-5p, hsa-miR-6800-5p, hsa-miR-486-3p,
hsa-miR-6812-5p, hsa-miR-548aj-3p, hsa-miR-342-3p, hsa-miR-3691-3p, hsa-miR-4726-3p, hsa-miR-7111-5p, hsa-miR-3688-3p, hsa-miR-3921, hsa-let-7b-5p, hsa-miR-4468, hsa-miR-656-3p, hsa-miR-6848-3p, hsa-miR-4456, hsa-miR-4423-5p, hsa-miR-548ac, hsa-miR-450b-5p, hsa-miR-147a, hsa-miR-330-3p, hsa-miR-5688, hsa-let-7g-3p, hsa-miR-372-5p, hsa-miR-497-5p, hsa-miR-4524a-5p, hsa-miR-6793-3p, hsa-miR-6868-5p,
hsa-miR-200a-3p, hsa-miR-2355-5p, hsa-miR-1233-3p, hsa-miR-3913-5p, hsa-miR-6852-5p, hsa-miR-7154-5p, hsa-miR-4264, hsa-miR-6783-5p, hsa-miR-655-3p, hsa-miR-125b-5p, hsa-miR-29b-3p, hsa-miR-224-5p, hsa-miR-7108-3p, hsa-miR-1825, hsa-miR-4272, hsa-miR-6766-5p, hsa-miR-7975, hsa-miR-32-3p, hsa-miR-6853-5p, hsa-miR-9-5p, hsa-miR-1976, hsa-miR-653-5p, hsa-miR-3135a, hsa-miR-215-5p, hsa-miR-4436b-5p,
hsa-miR-548h-3p, hsa-miR-6838-5p, hsa-miR-6855-5p, hsa-miR-518f-5p, hsa-miR-6886-3p, hsa-miR-185-5p, hsa-miR-18a-3p, hsa-miR-182-5p, hsa-miR-3178, hsa-miR-5002-3p, hsa-miR-3663-5p, hsa-miR-4755-3p, hsa-miR-140-3p, hsa-miR-454-5p, hsa-miR-4761-3p, hsa-miR-3922-3p, hsa-miR-4731-5p, hsa-miR-939-5p, hsa-miR-3689a-3p, hsa-miR-3672, hsa-miR-1307-3p, hsa-miR-1303, hsa-miR-412-3p, hsa-miR-4313, hsa-miR-15b-5p,
hsa-miR-519e-3p, hsa-miR-6867-5p, hsa-miR-7843-5p, hsa-miR-4511, hsa-miR-4433a-3p, hsa-miR-3065-3p, hsa-miR-6514-3p, hsa-miR-3655, hsa-miR-6737-5p, hsa-miR-4701-5p, hsa-miR-4328, hsa-miR-3529-3p, hsa-miR-4472, hsa-miR-4659a-3p, hsa-miR-4254, hsa-miR-8485, hsa-miR-4650-3p, hsa-miR-222-3p, hsa-miR-4653-3p, hsa-miR-496, hsa-miR-9500, hsa-miR-4521, hsa-miR-203a-5p, hsa-miR-920, hsa-miR-548as-5p,
hsa-miR-19a-5p, hsa-miR-30b-5p, hsa-miR-6749-5p, hsa-miR-4482-3p, hsa-miR-4674, hsa-miR-3929, hsa-miR-1296-3p, hsa-miR-5703, hsa-miR-6819-3p, hsa-miR-4428, hsa-miR-4474-3p, hsa-miR-369-3p, hsa-miR-6738-3p, hsa-miR-6726-3p, hsa-miR-423-5p, hsa-miR-1284, hsa-miR-3150b-5p, hsa-miR-148b-3p, hsa-miR-624-5p, hsa-miR-4756-5p, hsa-miR-548ay-5p, hsa-miR-490-3p, hsa-miR-548b-3p, hsa-miR-135a-3p, hsa-miR-527,
hsa-miR-4427, hsa-miR-7106-5p, hsa-miR-195-3p, hsa-miR-6732-5p, hsa-miR-146b-5p, hsa-miR-1228-5p, hsa-miR-7110-5p, hsa-miR-373-5p, hsa-miR-4697-3p, hsa-miR-6817-5p, hsa-miR-6883-5p, hsa-miR-6086, hsa-miR-940, hsa-miR-4689, hsa-miR-93-5p, hsa-miR-5588-3p, hsa-miR-3918, hsa-miR-148a-3p, hsa-miR-7150, hsa-miR-8060, hsa-miR-23a-5p, hsa-miR-6747-5p, hsa-miR-449b-3p, hsa-miR-510-3p, hsa-miR-503-3p,
hsa-miR-3149, hsa-miR-545-5p, hsa-miR-10a-5p, hsa-miR-130b-3p, hsa-miR-4307, hsa-miR-128-3p, hsa-miR-4295, hsa-miR-3191-3p, hsa-miR-550a-3p, hsa-miR-6846-3p, hsa-miR-138-2-3p, hsa-miR-4435, hsa-miR-548e-5p, hsa-miR-675-3p, hsa-miR-4327, hsa-miR-6742-3p, hsa-miR-4665-5p, hsa-miR-6752-3p, hsa-miR-5580-3p, hsa-miR-8061, hsa-miR-670-3p, hsa-miR-766-5p, hsa-miR-6803-3p, hsa-miR-130b-5p, hsa-miR-4484,
hsa-miR-7847-3p, hsa-miR-3155b, hsa-miR-378a-3p, hsa-miR-205-3p, hsa-miR-7153-3p, hsa-miR-323a-3p, hsa-miR-6739-5p, hsa-miR-3973, hsa-miR-3926, hsa-miR-4270, hsa-miR-3689e, hsa-miR-520f-3p, hsa-miR-2115-3p, hsa-miR-5693, hsa-miR-1295a, hsa-miR-26a-5p, hsa-miR-4695-5p, hsa-miR-603, hsa-miR-3690, hsa-miR-7157-3p, hsa-miR-513b-3p, hsa-miR-520c-3p, hsa-miR-519a-3p, hsa-miR-8064, hsa-miR-433-3p,
hsa-miR-6882-3p, hsa-miR-3189-5p, hsa-miR-4527, hsa-miR-4481, hsa-miR-8055, hsa-miR-1289, hsa-miR-1292-5p, hsa-miR-4638-5p, hsa-miR-4699-5p, hsa-miR-3664-5p, hsa-miR-654-5p, hsa-let-7c-5p, hsa-miR-548f-3p, hsa-miR-7856-5p, hsa-miR-98-3p, hsa-miR-30a-5p, hsa-miR-214-5p, hsa-miR-4786-5p, hsa-miR-6750-5p, hsa-miR-6854-5p, hsa-miR-504-5p, hsa-miR-6079, hsa-miR-3920, hsa-miR-23c, hsa-miR-7705,
hsa-miR-6837-5p, hsa-miR-7159-5p, hsa-miR-452-3p, hsa-miR-25-3p, hsa-miR-548aq-5p, hsa-miR-3127-3p, hsa-miR-449a, hsa-miR-4448, hsa-miR-383-3p, hsa-miR-302f, hsa-miR-3605-5p, hsa-miR-4530, hsa-miR-548w, hsa-miR-3609, hsa-miR-205-5p, hsa-miR-6507-3p, hsa-miR-1537-3p, hsa-miR-6844, hsa-miR-19a-3p, hsa-miR-2681-3p, hsa-miR-4436a, hsa-miR-6516-3p, hsa-miR-421, hsa-miR-544b, hsa-miR-4434,
hsa-miR-548am-3p, hsa-miR-6800-3p, hsa-miR-6845-5p, hsa-miR-761, hsa-miR-3938, hsa-miR-202-3p, hsa-miR-6846-5p, hsa-miR-557, hsa-miR-578, hsa-miR-130a-3p, hsa-miR-577, hsa-miR-3154, hsa-miR-548c-3p, hsa-miR-3613-3p, hsa-miR-4728-3p, hsa-miR-6802-3p, hsa-miR-1226-3p, hsa-miR-6777-3p, hsa-miR-580-5p, hsa-miR-362-3p, hsa-miR-381-3p, hsa-miR-4436b-3p, hsa-miR-3677-5p, hsa-miR-1252-5p, hsa-miR-1298-5p,
hsa-miR-5571-3p, hsa-miR-151a-3p, hsa-miR-3927-3p, hsa-miR-1343-3p, hsa-miR-942-5p, hsa-miR-6890-3p, hsa-miR-548q, hsa-miR-5571-5p, hsa-miR-7157-5p, hsa-miR-216b-3p, hsa-miR-744-5p, hsa-miR-411-5p, hsa-miR-20b-3p, hsa-let-7a-5p, hsa-miR-7977, hsa-miR-152-3p, hsa-miR-24-3p, hsa-miR-520d-5p, hsa-miR-568, hsa-miR-4632-5p, hsa-miR-4723-5p, hsa-miR-302b-3p, hsa-miR-4299, hsa-miR-6071, hsa-miR-3152-5p,
hsa-miR-6786-3p, hsa-miR-143-3p, hsa-miR-1972, hsa-miR-616-3p, hsa-miR-3185, hsa-miR-126-3p, hsa-miR-6791-5p, hsa-miR-4704-3p, hsa-miR-30b-3p, hsa-miR-651-3p, hsa-miR-4753-5p, hsa-miR-6788-5p, hsa-miR-1179, hsa-miR-153-5p, hsa-miR-6889-3p, hsa-miR-6836-5p, hsa-miR-302c-5p, hsa-miR-4799-5p, hsa-miR-26a-1-3p, hsa-miR-548aw, hsa-miR-6832-3p, hsa-miR-519c-5p, hsa-miR-6888-3p, hsa-miR-3121-3p, hsa-miR-1286,
hsa-miR-191-3p, hsa-miR-96-5p, hsa-miR-5704, hsa-miR-6778-3p, hsa-miR-2053, hsa-miR-650, hsa-miR-486-5p, hsa-miR-3187-5p, hsa-miR-4524a-3p, hsa-miR-6889-5p, hsa-miR-1199-5p, hsa-miR-199a-5p, hsa-miR-592, hsa-miR-3128, hsa-miR-6819-5p, hsa-miR-6790-3p, hsa-miR-6809-3p, hsa-miR-582-5p, hsa-miR-34b-5p, hsa-miR-301b-3p, hsa-miR-32-5p, hsa-miR-1470, hsa-miR-548am-5p, hsa-miR-301a-5p, hsa-miR-15a-5p,
hsa-miR-6862-3p, hsa-miR-4505, hsa-miR-4770, hsa-miR-6744-3p, hsa-miR-6828-3p, hsa-miR-133a-3p, hsa-miR-6090, hsa-miR-1237-5p, hsa-miR-1255a, hsa-miR-29a-3p, hsa-miR-548x-3p, hsa-miR-6736-5p, hsa-miR-589-3p, hsa-miR-6515-3p, hsa-miR-4465, hsa-miR-7845-5p, hsa-miR-146a-5p, hsa-miR-4772-3p, hsa-miR-548c-5p, hsa-miR-505-3p, hsa-miR-6127, hsa-miR-1323, hsa-miR-384, hsa-miR-221-3p, hsa-miR-211-5p,
hsa-miR-7162-3p, hsa-miR-548z, hsa-miR-7702, hsa-miR-6833-5p, hsa-miR-539-3p
